microRNA set: AMOTL2
Species: Homo sapiens
Database: miEAA, miRTarBase mature

microRNAs (89):
- hsa-miR-4437
- hsa-miR-4779
- hsa-miR-4526
- hsa-miR-6077
- hsa-miR-24-3p
- hsa-miR-3158-3p
- hsa-miR-4284
- hsa-miR-150-5p
- hsa-miR-302b-5p
- hsa-miR-4668-3p
- hsa-miR-6862-3p
- hsa-miR-580-3p
- hsa-miR-623
- hsa-miR-3916
- hsa-miR-2467-3p
- hsa-miR-3660
- hsa-miR-1251-3p
- hsa-miR-4446-5p
- hsa-miR-27a-3p
- hsa-miR-4448
- hsa-miR-4644
- hsa-miR-8065
- hsa-miR-6124
- hsa-miR-4446-3p
- hsa-miR-4476
- hsa-miR-4755-5p
- hsa-miR-6852-5p
- hsa-miR-4775
- hsa-miR-877-5p
- hsa-miR-4723-3p
- hsa-miR-185-5p
- hsa-miR-8085
- hsa-miR-1343-3p
- hsa-miR-3123
- hsa-miR-3175
- hsa-miR-5088-5p
- hsa-miR-939-3p
- hsa-miR-6856-3p
- hsa-miR-6772-3p
- hsa-miR-376b-3p
- hsa-miR-186-3p
- hsa-miR-6731-5p
- hsa-miR-7111-3p
- hsa-miR-3183
- hsa-miR-376a-3p
- hsa-miR-4306
- hsa-miR-3714
- hsa-miR-6847-5p
- hsa-miR-6716-5p
- hsa-miR-6769b-3p
- hsa-miR-6876-5p
- hsa-miR-4645-3p
- hsa-miR-204-5p
- hsa-miR-4713-5p
- hsa-miR-4436b-3p
- hsa-miR-1343-5p
- hsa-miR-6879-5p
- hsa-miR-135a-3p
- hsa-miR-135b-5p
- hsa-miR-4251
- hsa-miR-204-3p
- hsa-miR-4632-5p
- hsa-miR-6783-3p
- hsa-miR-888-3p
- hsa-miR-939-5p
- hsa-miR-532-3p
- hsa-miR-590-3p
- hsa-miR-302d-5p
- hsa-miR-5006-3p
- hsa-miR-135a-5p
- hsa-miR-7843-5p
- hsa-miR-3620-3p
- hsa-miR-4268
- hsa-miR-6742-3p
- hsa-miR-891a-3p
- hsa-miR-211-5p
- hsa-miR-548an
- hsa-miR-6859-5p
- hsa-miR-6735-5p
- hsa-miR-3125
- hsa-miR-8063
- hsa-miR-2116-3p
- hsa-miR-6784-3p
- hsa-miR-3160-5p
- hsa-miR-4646-5p
- hsa-miR-4662a-3p
- hsa-miR-5088-3p
- hsa-miR-3119
- hsa-miR-6865-3p
